Organism: Homo sapiens
Source: Probes & Drugs

Targets (4):
- PDE4A (phosphodiesterase 4A): biochemical pActivity 7.22; cellular pActivity 7.22
- PDE4B (phosphodiesterase 4B): biochemical pActivity 7.22
- PDE4C (phosphodiesterase 4C): biochemical pActivity 7.22; cellular pActivity 7.22
- PDE4D (phosphodiesterase 4D): biochemical pActivity 7.22; cellular pActivity 7.22

Compound: SCH 351591
